Organism: Homo sapiens
Source: miEAA, miRWalk Pathways mature

microRNAs (15):
- hsa-miR-10a-5p
- hsa-miR-1229-3p
- hsa-miR-34a-5p
- hsa-let-7d
- hsa-miR-615-3p
- hsa-miR-132-3p
- hsa-miR-124-3p
- hsa-miR-335-5p
- hsa-miR-155-5p
- hsa-miR-222-3p
- hsa-miR-26b-5p
- hsa-miR-133a-3p
- hsa-miR-331-3p
- hsa-miR-17-5p
- hsa-miR-1-3p

microRNA set: P06587 Nicotine pharmacodynamics pathway
